Organism: Homo sapiens
Source: ChEA3 tissue library, muscle
Content: genes co-expressed with the factor in samples of this tissue

Co-expressed genes (300):
MEF2D SEMA6C CBX7 DYRK1B MLXIP CNKSR1 C10orf71 JPH1 PPP1R1A ASB10 COX6A2 NEURL1 ASB16 RGMA SYNPO FYCO1 PROB1 MN1 RXRA NFIC DENND4B KLHL38 LBX1 TRAPPC9 KCNA7
RASA4 ANKRD23 LRRC20 FHOD1 CAMK2B TBX1 CHRNA10 TRIM7 ADSS1 FHL3 USP2 ZNRF1 SEMA4D ART1 TMOD4 MAPT ZNF592 MYLK2 MBP DVL1 CACNG6 SATB1 EEF1A2 ATP2B2 STIM1
SCN1B SYPL2 DUSP26 MAOB FXYD1 CACNG1 VPS4A POU6F1 IPO13 TMEM52 CMBL CTDNEP1 TOB1 TFEB HIF1AN SMTNL1 PYGM CLCN1 COQ8A PHKG1 TRIM54 MYOZ3 ATP2A1 SH2B2 PLA2G4F
KCNJ11 CARM1 RORC RNF157 LRRC14B SCN4A GAMT TMEM143 UBAC1 TADA2B CAMK2A TBC1D17 ZNF784 DMTN RPL3L KCNJ12 FOXO4 EPS15L1 KCNT1 STAT5B STAC3 PNPLA7 ARX CACNB1 TCEA3
UBE2D4 TLE1 EEPD1 SLC29A2 CRAT PDE4A C22orf39 TMEM38A MAPK12 ALDH5A1 PLPP7 TOB2 ASB15 ILRUN HADH TEF MVB12B ALDH1L1 MAP2K7 LDHD TCAP CLIC5 ZNF423 SBK1 CNNM4
RASA4B MAU2 DNAJB6 TSPAN7 P2RY2 RTN2 NRDC CRY2 CYTH1 PDK2 SPEG PPM1J FEM1A PFKFB1 RPUSD4 AGPAT3 SLC24A3 PLCD4 FOXJ2 EIF4E3 IMPA2 ADHFE1 NFIX UCKL1 GYS1
SGCA WDTC1 GPT2 IL17D UBE2QL1 FBXW4 RNF123 AKAP1 FAM50B ACHE CACNA1S PERM1 NKAIN1 PARVB TMEM201 CLUH VAPB HHATL ARAF TNNC2 KBTBD13 ECH1 ASB8 PPP3CB ST3GAL3
PLIN5 RNF10 OGDH PEBP4 MACROD1 PIP4K2B MYOZ1 MYBPC2 MLLT6 ZNF853 UBE2G1 CDNF TRIP10 BHLHE41 DCAF5 HJV MYADML2 KIF1C DUSP29 MKNK2 D2HGDH ACADS KBTBD12 MLXIPL FBXO31
NOS1 DBNDD2 CASTOR3P NMNAT3 TLE2 PTP4A3 NFE2L1 PGM1 ZNF865 BIN1 VWA7 CAND2 ACSS2 SRRD TECR ALKBH5 PACSIN3 LMOD3 SMTNL2 ANKRD39 ATP5F1D ARHGEF10L FAAH PRKCQ CD38
TAF4 ACADVL AMPD1 KCNS3 DIP2C PTPN3 TRAK1 BCL6 GIMAP1 PCIF1 DGKZ SHISA4 PGPEP1L KLHL33 MAMSTR RANBP10 ATP1A2 CPT1B HSPA2 GPR157 SLC25A42 NDRG2 MAF1 PLCD3 NATD1
CHCHD10 MYH14 ASB2 PACS2 ANK1 RMND5B CIROZ UCP3 SLC38A3 C19orf47 ZHX2 TNNI2 ARHGEF15 CBFA2T3 LINGO4 DCUN1D2 RBFOX1 CELSR2 SLC2A4 DCAF8 MAST2 FLII PRKN CRYAB SGCG
NOL3 OSBPL1A EZH1 ZNF76 WDR62 SP2 MDH2 CEP85 ORAI1 CPEB3 GMPR FITM1 ARHGEF37 GPD1 GOT2 SOX18 SNX20 GPT PADI2 EHBP1L1 DCAF6 DNAJA4 IDH2 THRA HOXC10

Transcription factor: NFATC1 (nuclear factor of activated T cells 1)
